inner ear development
Homo sapiens, Gene Ontology annotations

The process whose specific outcome is the progression of the inner ear over time, from its formation to the mature structure.

Identifier: GO:0048839
Parent terms: is a animal gross anatomical part developmental process; part of ear development
Child terms with annotated genes: inner ear morphogenesis (47); otolith development (10); inner ear receptor cell differentiation (27); semicircular canal development (4); otic vesicle development (7); cochlea development (33)
Aspect: biological process
Evidence codes: IBA biological aspect of ancestor; IEA electronic annotation; IEP expression pattern; IGI genetic interaction; IMP mutant phenotype; ISS sequence or structural similarity

Genes annotated directly (11):
- SOX2 (SRY-box transcription factor 2): involved in, IEP PMID:18407919; IBA
- HOXA1 (homeobox A1): involved in, IMP PMID:16155570
- GJB2 (gap junction protein beta 2): involved in, IBA
- TIFAB (TIFA inhibitor): involved in, IGI with DCANP1, NEUROG1 PMID:23419067
- PI4KB (phosphatidylinositol 4-kinase beta): involved in, IMP PMID:33358777; IBA
- DCANP1 (dendritic cell associated nuclear protein 1): involved in, IGI with TIFAB, NEUROG1 PMID:23419067
- EYA4 (EYA transcriptional coactivator and phosphatase 4): involved in, IBA; IEA
- NEUROG1 (neurogenin 1): involved in, IGI with TIFAB, DCANP1 PMID:23419067
- ADGRV1 (adhesion G protein-coupled receptor V1): acts upstream of or within, ISS
- LHX3 (LIM homeobox 3): involved in, IEP PMID:18407919
- PTPN11 (protein tyrosine phosphatase non-receptor type 11): involved in, IMP PMID:12058348

Genes annotated directly: involved in, ISS (4):
BMP2, ESRRB, MPV17, PHOX2B

Genes annotated directly: involved in, IEA (5):
- JAG1 (jagged canonical Notch ligand 1)
- PCDH15 (protocadherin related 15)
- SLC25A27 (solute carrier family 25 member 27)
- STOX1 (storkhead box 1)
- TGFB1 (transforming growth factor beta 1)

Genes annotated directly: involved in, ISS; IEA (6):
- KCNQ1 (potassium voltage-gated channel subfamily Q member 1)
- MSX1 (msh homeobox 1)
- NEUROD1 (neuronal differentiation 1)
- ROR1 (ROR family WNT receptor 1)
- SIX1 (SIX homeobox 1)
- TGFB2 (transforming growth factor beta 2)

Further genes annotated to more specific terms (74):
- ADAM10 (ADAM metallopeptidase domain 10)
- ANKRD24 (ankyrin repeat domain 24)
- AP3D1 (adaptor related protein complex 3 subunit delta 1)
- ATG4B (autophagy related 4B cysteine peptidase)
- ATP2B2 (ATPase plasma membrane Ca2+ transporting 2)
- ATP6V1B1 (ATPase H+ transporting V1 subunit B1)
- ATP8A2 (ATPase phospholipid transporting 8A2)
- ATP8B1 (ATPase phospholipid transporting 8B1)
- BLOC1S5 (biogenesis of lysosomal organelles complex 1 subunit 5)
- BLOC1S6 (biogenesis of lysosomal organelles complex 1 subunit 6)
- CALB1 (calbindin 1)
- CCNA2 (cyclin A2)
- CEP290 (centrosomal protein 290)
- CHD7 (chromodomain helicase DNA binding protein 7)
- CLRN2 (clarin 2)
- COL2A1 (collagen type II alpha 1 chain)
- EPHA4 (EPH receptor A4)
- EPHB2 (EPH receptor B2)
- EYA1 (EYA transcriptional coactivator and phosphatase 1)
- FGFR2 (fibroblast growth factor receptor 2)
- GABRA5 (gamma-aminobutyric acid type A receptor subunit alpha5)
- GABRB2 (gamma-aminobutyric acid type A receptor subunit beta2)
- GABRB3 (gamma-aminobutyric acid type A receptor subunit beta3)
- GATA2 (GATA binding protein 2)
- GATA3 (GATA binding protein 3)
- GRXCR1 (glutaredoxin and cysteine rich domain containing 1)
- HPN (hepsin)
- IFT88 (intraflagellar transport 88)
- JAG2 (jagged canonical Notch ligand 2)
- KCNK2 (potassium two pore domain channel subfamily K member 2)
- KCNK3 (potassium two pore domain channel subfamily K member 3)
- LRTOMT (leucine rich transmembrane and O-methyltransferase domain containing)
- MCM2 (minichromosome maintenance complex component 2)
- MYO3A (myosin IIIA)
- MYO3B (myosin IIIB)
- MYO6 (myosin VI)
- NECTIN1 (nectin cell adhesion molecule 1)
- NECTIN3 (nectin cell adhesion molecule 3)
- OC90 (otoconin 90)
- OTOGL (otogelin like)
- OTOL1 (otolin 1)
- OTOP1 (otopetrin 1)
- PAFAH1B1 (platelet activating factor acetylhydrolase 1b regulatory subunit 1)
- PAX2 (paired box 2)
- PAX8 (paired box 8)
- PDZD7 (PDZ domain containing 7)
- PLS1 (plastin 1)
- POU3F4 (POU class 3 homeobox 4)
- PROX1 (prospero homeobox 1)
- REST (RE1 silencing transcription factor)
- SLC17A8 (solute carrier family 17 member 8)
- SLC26A5 (solute carrier family 26 member 5)
- SLC30A4 (solute carrier family 30 member 4)
- SLC44A4 (solute carrier family 44 member 4)
- SLC4A7 (solute carrier family 4 member 7)
- SOBP (sine oculis binding protein homolog)
- SOD1 (superoxide dismutase 1)
- SOX9 (SRY-box transcription factor 9)
- SPARC (secreted protein acidic and cysteine rich)
- STRC (stereocilin)
- TBX1 (T-box transcription factor 1)
- TBX18 (T-box transcription factor 18)
- TBX2 (T-box transcription factor 2)
- TBX3 (T-box transcription factor 3)
- TCAP (titin-cap)
- TFAP2A (transcription factor AP-2 alpha)
- TMIE (transmembrane inner ear)
- TPRN (taperin)
- TSKU (tsukushi, small leucine rich proteoglycan)
- TTC39C (tetratricopeptide repeat domain 39C)
- USH1C (USH1 protein network component harmonin)
- USH2A (usherin)
- WHRN (whirlin)
- ZIC1 (Zic family zinc finger 1)
